Organism: Drosophila melanogaster
Source: Alliance of Genome Resources curated wild-type expression

Genes expressed here (1):
- tau (tau): (embryonic stage 16, RNA in situ) PMID:11578871; (embryonic stage 17, RNA in situ) PMID:11578871; 3 more

Structure: abdominal lateral monoscolopidial chordotonal organ lch1
Monoscolopidial chordotonal organ of the lateral sensory cluster of larval segments A1-7. There is one of these organs per cluster. It is innervated by the abdominal lch1 neuron.
Identifier: FBbt:00002823
Synonyms: lch1x; v'ch1
Parent terms: is a larval sense organ; is a monoscolopidial chordotonal organ; part of larval lateral sensory cluster of A1-7
